Retrosplenial area, lateral agranular part, layer 2/3
Mus musculus (genes given as human orthologs), Harmonizome dataset Allen Brain Atlas Adult Mouse Brain Tissue Gene Expression Profiles

Set type: tissue
Association: gene-tissue associations by differential expression of gene across tissues
Measurement: gene expression by in situ hybridization

High expression (1198):
PFKM, ZNF175, PPP3R1, CELA2A, HTATIP2, POLI, CAPN13, DACH2, KIFBP, PPP1R14D, FGF9, RTF1, INTS14, DCLRE1A, RAG2, PER3, ARHGAP1, SERBP1, ESF1, TAF2, BMPR1B, ARNT, EXD2, OPA1, LMF1,
R3HDM2, CHUK, KPNA6, CYP4F2, SUMO2, YBX3, SH2B2, FAM114A2, ATXN7L3, ARMCX3, CDADC1, BIRC7, MST1R, ARFRP1, TENT4A, KLHL11, TTC38, LINGO2, LRRC2, MECP2, CSTF1, UNKL, ANGPT4, NAIF1, POFUT4,
MMP13, TMEM167B, DOHH, SLC4A10, RAB5B, ADGRL1, DNAH10, RFX2, CLCN3, HERC4, WDR62, POPDC2, STXBP5, SF3B1, SYT1, EID2, TOE1, CNPPD1, CUX2, NBEA, CAMP, PRND, ETF1, RP9, MLLT11,
PER1, PTGS2, UBTD2, STON2, FBXO41, FYB1, NSD3, CD7, TNKS2, GLMN, SLC39A8, TMEM151A, NT5C3A, SOX30, NSMCE2, ARID5B, NGRN, NFKBIB, SLC1A5, BCOR, KLHDC9, GADD45B, RANBP9, LIPG, PPRC1,
PIM3, CERS1, TMEM256, ZNF76, HAUS2, PKNOX2, TMEM45A, NDUFAF3, GIT1, MAP9, PTPN23, PRKCE, RNF169, ATOH8, ADNP2, ANKRD12, RPL13A, PIK3C2G, SMARCA4, APBA2, PSD3, ZER1, GLYR1, SLC28A1, FLRT1,
ELOVL2, DBN1, IFRD1, CCNT1, NTN4, SPOUT1, HVCN1, CNBP, CAMK2A, IRS2, SATB2, NDUFAF4, COL9A2, PRICKLE2, NIPA2, GNAQ, FGF6, SORT1, LDB2, RPL19, SYN1, SMPDL3B, DEPDC1, ZNF281, ARHGAP32,
PIGC, MYRIP, SLC19A3, KCNH5, KIF2C, NAF1, SLC66A1, LAMC2, LSR, ZFP36L2, GGA1, DCC, SEMA6B, C2orf80, FGD1, DMXL2, APBB1, TIPARP, BRI3, ZFP37, EIF4E, CACNG3, RTL1, BET1L, LDHC,
C17orf75, CDCA3, EPOP, TECPR2, ZNF597, L3MBTL4, CTDSPL2, SP6, UQCRQ, SLITRK1, MAP2, CPEB2, SMPD1, TGFBR1, DUSP6, FAM131A, CDKL3, COL20A1, CHMP4C, VPS4A, CDKN1A, PHYHIP, DMTN, ADAP1, FANCB,
PTPRN2, PACSIN1, ST3GAL5, FBXO11, THNSL2, MAK16, CEBPE, SPECC1L, SLC10A5, NME6, LGALSL, DHPS, NHERF4, C1orf174, GATB, LTK, UBE2M, JCAD, BEST1, DPP10, ICA1, TRIM50, ZNF627, FAM135A, HOXB6,
DCAF6, ACOT9, BPIFB2, TMEM45B, FGA, ZNF365, RBM28, CFAP90, GTPBP2, HES5, H2BC17, SCHIP1, TRA2A, UGT1A6, INTU, SGSM1, SOX17, ST6GALNAC2, SRSF11, PGBDF, SNTB1, DENND5B, ACTG2, HCFC2, PIN1,
ARFGEF3, TCF25, SEC11A, LTB, MTBP, VPS13A, TNFRSF13B, EDN2, RABIF, ARMC3, NOP2, APBA3, DNAJB5, LYRM1, ACTL9, PPP1CB, HPS6, SLC2A3, MRGPRX3, CHTF8, MPST, MLPH, LINGO1, POLDIP2, SUSD4,
RGS4, DTWD2, DUSP7, SMG7, CTNNA2, HAGH, SPRED1, CDKL5, SNX14, SLC3A2, ZAR1, SNCB, ZNF334, DYDC1, CDK5, PRKACB, POFUT3, SEC31A, AK1, MYPOP, PPFIA3, OR2C1, LDHA, MAPT, RAPGEF1,
SNAP29, WDR37, USP13, MAGI2, BTBD10, NUDT5, EGR3, CHP2, ASAP2, CDKL1, MNT, TPD52L2, CCR4, TTC13, TES, EGR2, MGAT2, VGLL1, RALBP1, KRT34, PIK3R1, ATF7IP2, NARS2, MAFF, WNT10A,
XPNPEP1, ADIPOR1, SERTAD1, LRRC71, DCTN6, EVC2, RAB11FIP4, APBB3, THRB, TNNI2, FAM167B, MLIP, MKNK2, FAM76A, VTI1A, TRIT1, FAM13C, MEI4, KIAA0753, ZBTB45, DTX4, RBFOX2, GOLGA7B, DHRS7B, SS18L2,
FAM228A, SPATA2, RPTOR, JSRP1, NPNT, CRYGD, CADM1, EGR1, SGSM2, OCSTAMP, CCDC12, FHIP1A, SYT16, NAT2, AFDN, SSBP2, CA5A, CLEC18B, FOSB, MAPKBP1, MYLK3, EIF2AK2, FBXL14, CASP8, SLC16A7,
CRY2, BMP1, NPY1R, PPM1H, NFIX, PCCB, NECTIN3, SAFB, POLR2D, HOXC12, SYT13, CUL9, PCDHB12, C11orf68, CCDC159, NFRKB, PAK4, ANXA11, PAX2, VCF1, CACNG2, LIN7B, PPAT, SYNJ1, MET,
KDM7A, TNRC18, RNF186, LMBRD2, LRRC61, EXOSC10, TM9SF1, DENND3, GALNT15, GAL3ST2, SIL1, OPTC, ABHD14A, SLC16A2, SEPTIN1, CCR5, USP27X, TCF4, RPTN, MAF1, RAB5A, INPP5D, STARD8, CORT, MRPS34,
NCOA5, AJUBA, SLC10A1, ATXN10, KBTBD4, DTL, B4GALT3, IRF2BP1, STX5, ZNF22, GDF6, MED13L, ACTN1, EDEM2, GCK, CDK15, PPM1A, RPAP3, LOC102723903, ITGBL1, AGPAT1, BRPF3, PAPOLG, CCDC71L, HIPK3,
SMARCE1, MSR1, CNKSR2, COG3, PCK2, ATP6V1H, STAT4, SIM2, SNAP47, HACD2, OR51T1, KPNB1, PIWIL2, TRIAP1, TRPA1, ZC3HAV1, STAP1, ARNT2, AP4E1, RTN4RL2, GIPC2, NET1, NTM, CYP11A1, FAAP24,
SEZ6L, DUSP14, PRKD1, FERMT2, PCMTD2, ASGR2, PRAG1, CIMIP4, LOC101928761, EMILIN1, ADRA1D, JPT1, TIMM44, DUOXA2, DNAH8, RIOX1, KLHDC3, RGMB, PTER, HNRNPR, ZNF668, HNRNPAB, SGK2, USP12, FBXO31,
H2AC4, VGLL3, COQ10B, SMTNL1, DSG3, RLF, WIPF2, GRIN2B, BLTP3B, MAT2B, DCLRE1C, KMT2E, MRAS, TG, MMP2, RAB33A, ZFC3H1, HNRNPD, CLP1, KLK5, FXYD7, COA8, CIMIP2B, CCBE1, BMX,
LRRC73, SPATA4, CLPS, ANGPTL1, PSMD11, TJP1, MSH5, ANKRD34A, GNB1L, OR2V2, LSM1, TIPE1, KRT75, CLN6, ADAM18, UROS, HOXC8, HERC6, DCLRE1B, RGL2, CD53, TMEM119, CDH12, NR2C1, TENT4B,
LTB4R, HSPA4, PLD3, NDST3, DCTN5, UPF3A, AP1S3, IDS, SAP30BP, NCAPG, SAE1, RNF126, PRR3, SALL4, AKAP11, CDH19, KIF21B, RP1L1, CELF2, MTG2, SEC23IP, ACYP1, CIC, CYP3A7, RASGEF1B,
LACTB2, PIERCE1, NPM2, ATRIP, PAK6, SESN2, DNM2, CLEC10A, LARP6, CSRNP3, KRABD3, SNUPN, SLC27A5, FHIP1B, KIF24, SULF2, CHODL, POLR2H, TMEM8B, H3C15, ARL13B, RAB40B, LMTK2, DHH, HSF2BP,
GATAD2B, ANK3, FSCN1, JUNB, ZNF787, KCTD13, CYP46A1, KCNQ5, CDK10, RAB8A, PRDM4, LDB1, ASAP1, MTMR3, SERF2, DSCC1, BTBD9, SRARP, MAN1A2, CHRM3, SPAM1, CFAP251, GARIN2, SERTAD3, GIMAP6,
ZNF771, ROS1, GCA, HPN, CZIB, PPM1E, DIAPH1, SRR, TBC1D30, ZDHHC8, SLC17A4, TLCD3B, NTRK2, JAGN1, COX20, PI4KA, BBIP1, GAREM2, RAB3D, CITED2, MRPL9, TNNC1, APP, FOXF2, HEBP1,
MGAT3, LCA5L, CFI, ACAP1, USP30, MPV17, PPP1R3F, CGGBP1, TMEM222, SYTL2, WDR83, PLEKHO1, EYA4, LAMTOR3, GABRB2, ASIC4, PPP2CA, LOC100129924, NOC4L, KLHL9, SATB1, POLR3D, ZNF469, GNRHR, SYNGR3,
TBR1, FOXS1, FAM78A, AGXT, HYKK, MSANTD3, LAS1L, ZNF287, NDRG4, POMGNT1, CTXN1, CBX6, ACTR10, TRIM35, SCMH1, DTNB, UBA3, BCL2L14, OR6B1, RAPGEFL1, MSH3, MRPL18, FOS, SLC30A10, TCF20,
IGFBP4, DCLK1, RAB11FIP2, IDI1, IER5, DNASE1L1, CHRM1, CASP3, CDC42SE1, RSPH14, RBBP9, BDNF, C20orf173, TMEM81, STEEP1, SPRN, NOL4, ZNF322, SYN2, ZNF559-ZNF177, AGAP2, NMI, VAMP5, DNAJC5G, NEUROG1,
TGM4, SLAMF1, IQCF1, GOT1, LYRM2, FXYD4, ZNF827, TEDC2, MTERF2, RAB6B, PCNX1, PAK5, FBXO4, MERTK, DUSP18, NXPH3, RAB32, SEPTIN9, CADM2, C1R, SPRY2, PLA2G2E, ARMH1, HSPA2, ELAPOR1,
BHLHE40, ZNF260, AKR1C4, SLC25A16, JPT2, SPIRE1, GLCCI1, LHX2, KCTD2, ATP5MF-PTCD1, OLA1, PAK1, PABPC1, KCNB1, IER5L, PRR16, B2M, FCHO2, GPR87, PGC, PIGO, TRAM1, RPS6KB2, ARL14EPL, SYT8,
OGA, CDK12, IGSF9B, CSTA, SMIM24, DKK3, GUCY1A1, CALHM6, ATG3, DDX18, UBE2E2, OLFM2, STRN4, CPNE5, TRIM54, SLC36A2, SHOC2, PIK3R6, ADAMTS9, CDH10, CEP43, BRAP, PREX1, MMP20, ITK,
GALNT9, IGFBP1, PDE1A, ICAM2, RNFT1, TAFA3, SPTAN1, DYNLL1, OVOS2P, CXCL3, SNRPD1, NANOG, SHLD1, KCNH3, TSTD2, FGF5, THTPA, RADX, ACTR3, IL18, DDX19A, GDF1, PNISR, PAQR3, NLRP2,
MTFR1L, PALMD, NADK, LRRC24, PKN1, FADD, CFAP69, SH3RF3, SLC26A4, FBXO27, ZCCHC24, BCL7A, ZNF106, MAPK4, TMED9, KAT2A, MYNN, NWD2, IWS1, CSNK2A2, SLC61A1, PPM1L, TOMM22, SPRYD7, KDM3A,
BECN1, CSMD1, TEAD1, CLEC5A, BAK1, CTSF, ANKRD42, PI16, MATR3, ATG4B, GDNF, CALB1, PNN, OSGEPL1, H2BC18, LZTS3, FRMD6, REC114, RARS2, LOC100129520, IGFN1, REPS2, FCF1, ARPP19, H2BW2,
MAPK10, SRPX, GBA2, C1RL, TMEM132D, NAXE, GLT8D2, KCNT2, MZT1, ADNP, SPATA3, PCDHAC2, ZBTB18, SRRM4, IL20RA, NOX4, PDZRN3, ZSCAN30, KBTBD12, PCDHB15, KLC1, MORF4L2, MRPL24, CDC42EP3, FUT4,
SLC46A1, MISP, MED14, ACAP3, TUB, LITAF, FANCC, PHF12, NCEH1, OR1D2, FBN2, SIRT1, UMOD, MB, ZP2, RASSF3, MBD3, HOXB1, ETV6, MAP1LC3A, B3GNT7, POLR3G, FKBP1A, MRPL21, TTYH1,
ZNF558, FRS2, BTBD1, PLK2, C1orf210, TCEAL7, IL23A, CYP39A1, LRRTM3, PLP2, DENND4A, HP1BP3, PPP2R2D, FGFR4, SMAD2, PDCD4, DCTPP1, NUDT17, EGLN1, CLK3, DMRT2, MAP3K2, TRDMT1, CACNA1B, TRIM37,
SV2B, RAD54L2, TET1, ID2, ERCC6L2, GPR18, CAMK2B, DYNC1LI2, PMM2, PKMYT1, FAM171B, ADGRD1, DYRK2, PARD6A, RER1, SUPT4H1, ESYT3, VAPA, DVL2, ZBTB16, VOPP1, SMYD5, CCNY, NLRP4, MTPAP,
SNX25, ADRB1, PLPPR4, PROCR, DCAF12, PGBD5, GNL3, JPH2, NUP58, DACT2, TNFRSF11A, TXLNB, NEK6, PRSS50, NETO2, MCL1, TIPRL, VGLL2, ZNF780B, EXOC4, PCSK5, CCN1, GRIN2A, HOXA7, SCARF1,
GOLT1B, ENTREP2, TCP11L2, PNMA2, SMPD4, CELSR1, KLHDC1, CABYR, C11orf65, HDX, ZNF445, CALR, PARP2, PCDHGA12, SKA1, DIPK2A, TRIM32, PLEK, SPATA31G1, MAN1C1, DFFB, DRC2, THPO, NFKB2, NUP155,
TGFBR3, TMEM52B, PDGFB, SLC10A3, NCKAP1L, MCOLN1, PER2, ACVR1B, HOXC10, SLC6A2, SMAD6, HEATR5A, FKBP7, GCDH, C7orf25, SERINC3, LSM6, HMGCR, HLTF, MICU1, CFTR, OTUD6A, ASIC2, STX6, HSF1,
DRAM2, OXSM, MCAT, BTBD6, CCDC198, CD200R1L, SERPINA5, NRCAM, LRRC52, BORCS8, REN, HOXD12, EXOC1, TYRP1, CYB5D1, ACSM3, TFDP1, CILK1, PPP3CC, CHMP2A, PAH, RAMP1, PFKP, CASTOR2, NMRK2,
ANTXR1, HEMK1, ALG9, UBE2W, CATSPERD, SBF2, SAMD12, H2AZ2, TRIM23, PCDHGC5, TCAF1, ECT2, HIVEP3, CNTN4, MAP3K12, PTPN5, ZNF319, MFAP3, ZNF286A, JAK2, STX1A, FBXL3, ING2, MPHOSPH9, KCNJ8,
ZBTB25, ZSWIM4, XIAP, S100A4, PAPOLB, NDUFA12, QRICH1, INTS12, FEZF2, CSTF2T, PPIL4, GPAT2, KDM5B, SAFB2, CAD, PRM3, SEL1L3, CRBN, TSGA10IP, LIN37, MAB21L3, ZW10, CLDN23, FANCI, SRGAP3,
IFFO2, TMEM179B, CD14, FUT9, LAMP5, NMD3, IFT20, SBNO1, MED22, SPAG5, PPIA, ALDH6A1, ZFPM2, TET3, EXOC2, MAP6, BRAF, ISG20, GP6, MRTFA, TPI1, OR10S1, AP2S1, CNOT8, CCDC66,
MCM9, OR56A4, THY1, MAFB, NSMCE4A, ASF1A, CAMKK2, DIRAS2, COQ8A, NPLOC4, UGT2A3, FGF4, MYSM1, SRD5A2, ATP1A1, ZNF91, ASPNAT, CCN3, PSMD13, CCDC169, ALG10, ARFIP2, FGFR1OP2, ARC, PRR14L,
COL13A1, BORCS6, SH2D4B, KCNA2, ADCY1, NLRP3, ATAD1, EDNRA, ZFP1, RPE65, MAGI3, COX19, RRAS2, KATNIP, CDC25B, TTC7A, LIN7A, SPG21, LACC1, MTA1, KIF26A, SMURF2, RTTN

Low expression (409):
ASCC3, FLII, ZNF502, ARMC2, ACADSB, OSGIN1, ERBIN, ARMH4, GSN, AGBL3, CUL7, F2R, SERPIND1, RIN2, NAA16, C19orf67, NR1H4, NXPH4, ERCC4, UMPS, NPC2, CCT2, BTNL2, PTGR2, CATSPERB,
MCTP1, CCL28, MRNIP, NDUFA6, PAG1, TMEM205, TMLHE, FAAP100, WFDC5, UTP6, FAM47A, COLEC12, LIG1, BLTP2, BCCIP, RAB7A, COPB2, SEC24D, TRAF5, MDC1, CLPTM1, LOC728392, AMIGO3, DGKA, BAZ2B,
LRRC8E, TSLP, SLC25A10, FBLN7, BNC1, MARVELD2, SLC26A2, GORASP1, PIGQ, NUP153, SLC8A3, CD180, P2RY6, EEF2, AURKAIP1, ID4, TMEM53, ASPDH, ARSK, MRPS28, BST1, XRCC3, RNF138, PSMD2, NMUR2,
TMEM171, PRR23A, NPR2, SLC37A2, PUF60, GPR68, LEF1, CEP112, GNL3L, ZDHHC13, MED8, ADD1, MCOLN3, PROX2, SEPTIN14, HMCES, DOCK9, COMTD1, ATG4A, SMARCC2, TSPAN4, SLAIN1, RCC2, WDR43, HPX,
FNBP4, MFAP5, PLPP5, ADGRB3, CERS3, ABHD5, GHDC, CHID1, PANX3, TRABD, CDH16, ATAD2, MMUT, BCAT2, PLTP, KATNA1, GPR45, NELFE, NUDT16, SLC6A13, NYX, MAOB, GABPB2, EIF4G1, NDUFB8,
KLHL22, LYZL1, TMEM35A, HEATR5B, LGALS8, SHC1, CCDC83, RGN, TNNT2, DNTT, MYH4, PGLYRP2, WDR75, SH3KBP1, TRAPPC2L, ZSCAN22, ATP2B3, SPMIP9, RCL1, TPP2, VSTM4, CNIH1, ATP6V0E2, FAM234B, ZNF518B,
PTPRR, LGSN, ALS2, SYK, GJA8, EIF4EBP3, PACC1, DALRD3, BBS2, POLD2, SNX20, RFXANK, SEPTIN3, PRMT3, PISD, MORC4, CEP192, C11orf58, ERBB3, OGDH, EFEMP1, APOE, FIMP1, CDX2, CDK5RAP3,
DAAM1, NFASC, VPS72, TRIM14, PNMA3, PRDM11, RPS28, EID3, HINFP, EIF2B4, ADAMTS12, KIF12, MED29, PHLDA1, C3orf38, CRP, KIF5B, RPL7L1, TEX2, ZDHHC11, RPGRIP1, FCGRT, DTYMK, RNF151, FDPS,
PHF2, PARD3, CDC14B, ABCG2, ADAM30, PDIA6, CD19, LSS, ARHGEF10, DYTN, SRBD1, SDC2, KLHL5, CPA3, BMPR2, PNKP, AKAP14, MARCHF2, RFTN1, PLAU, MYLK, ALDH16A1, COL5A2, DRAP1, FAH,
NPHS2, RPS6, NDUFB7, FZD4, TOM1L2, GLYAT, ANTXRL, BRME1, RPL24, CLCN6, PEX2, CRADD, WDSUB1, MRPS7, KCNU1, ECSIT, ABCD4, SMARCD1, MAN2B2, BZW1, DYNC1I1, BEND7, FBXO43, PCBP3, PLIN2,
HSD17B6, ING5, CFAP298, IQSEC3, OLFML1, NYNRIN, SEPTIN4, GTF2F2, MED28, HS3ST1, ALG2, SRGAP2, NEK4, DMAC2, TMC6, RTN1, CLINT1, CTNNBIP1, PARN, TMPO, HIGD1C, ARPC1B, PHKG1, DOCK5, COPS7A,
OR4C45, EPGN, FAM234A, PDE6H, CCNH, SF3A3, CD3E, P4HA2, TSPAN9, MRPS5, EDDM3B, GIMAP8, ANKRD35, WDR33, POU2F1, ASCC1, NDE1, ZNF473, NFKBIE, CNN1, DNAJC1, DAAM2, SMYD4, CABLES2, INPP5F,
HSPB8, ENPP6, MTSS2, RAP1GAP, INPP5B, ARL8A, GJB1, ENPP4, EN1, RHOF, CCDC27, SGCD, YTHDF3, COP1, SETD7, SAR1B, TTLL4, NDUFS3, RCBTB1, PNPLA2, ZBTB20, SRPRA, UBE2C, DPM2, DNTTIP1,
NAGK, CST5, DGKQ, CTLA4, TEAD2, BAZ2A, CIAO2A, CDC42EP1, MGRN1, ALDOC, ACAA2, IDNK, VTN, SAP130, PDZK1, VCP, DNM1, TBKBP1, DHRS7, PDK4, CYP2J2, CAPZA3, NKAIN1, ACHE, CCT4,
PDE6D, TNK1, FAM120B, ARHGAP24, ELOVL5, EPB41L4A, RNASE12, TSPAN13, HEPACAM, PIP5K1A, SPR, SAMD8, FAM227B, MFSD1, RHOQ, S100B, SACK1H, ADRA2B, GPR35, CDH23, SLC6A12, POFUT2, FMO5, HACD4, LOC100507656,
RGS7, ACAT1, UFL1, DISP2, AQP3, OR4K1, EIF6, PRR18, DLK1, GLG1, CA3, IFT74, TMEM186, CREB5, CORO1C, ZNF764, MRPS22, VPS50, NGDN, C3orf18, GAL, KANK4, GTF3C1, ARHGEF12, ATP1A2,
GPR82, TPPP3, ITM2B, TEX35, IFNE, PPP1R1B, TTC21B, PCYT1A, CCDC47
